# Arp2/3 complex-mediated actin nucleation

Organism: Nakaseomyces glabratus CBS 138
Source: Gene Ontology annotations
Aspect: biological process
Evidence codes: IEA electronic annotation

The actin nucleation process in which actin monomers combine to form a new branch on the side of an existing actin filament; mediated by the Arp2/3 protein complex and its interaction with other proteins.

Genes annotated directly: acts upstream of or within, IEA (7):
CAGL0G04895g, CAGL0G07909g, CAGL0G09735g, CAGL0I02750g, CAGL0K07095g, CAGL0L05390g, CAGL0M12595g

Identifier: GO:0034314
Synonyms: actin filament branch nucleation; branched actin filament nucleation
Parent terms: is a actin nucleation
